Organism: Candida parapsilosis CDC317
Source: Gene Ontology annotations
Aspect: cellular component
Evidence codes: IEA electronic annotation

Genes annotated directly (2):
- CPAR2_214070: part of, IEA
- DYN1: part of, IEA

GO term: dynein complex
Any of several large complexes that contain two or three dynein heavy chains and several light chains, and have microtubule motor activity.
Identifier: GO:0030286
Parent terms: is a microtubule associated complex; is a catalytic complex
